GO term: glycerol-3-phosphate catabolic process
Species: Nakaseomyces glabratus CBS 138
Database: Gene Ontology annotations
Description: The chemical reactions and pathways resulting in the breakdown of glycerol-3-phosphate, a phosphoric monoester of glycerol.
Identifier: GO:0046168
Synonyms: glycerol-3-phosphate breakdown; glycerol-3-phosphate catabolism; glycerol-3-phosphate degradation
Parent terms: is a glycerol-3-phosphate metabolic process; is a organophosphate catabolic process; is a carbohydrate derivative catabolic process
Aspect: biological process
Evidence codes: IEA electronic annotation

Genes annotated directly (2):
- GPD1 (glycerol-3-phosphate dehydrogenase (NAD(+)) GPD1): acts upstream of or within, IEA
- GPD2 (glycerol-3-phosphate dehydrogenase (NAD(+)) GPD2): acts upstream of or within, IEA
